Disease: congenital myasthenic syndrome 4B
Species: Homo sapiens
Database: GenCC gene-disease validity submissions
Identifier: MONDO:0014586

Genes (1):
- CHRNE (cholinergic receptor nicotinic epsilon subunit): strong (autosomal recessive, Genomics England PanelApp); strong (autosomal recessive, Labcorp Genetics (formerly Invitae)) PMID:14719537 PMID:15907919; definitive (autosomal recessive, Natera)
